Disease: immunodeficiency 87
Species: Homo sapiens
Database: Rat Genome Database disease ontology annotations
Description: A primary immunodeficiency disease that is characterized by a wide phenotypic variation and severity and that has material basis in homozygous mutation in the DEF6 gene on chromosome 6p21. Affected individuals usually present in infancy or early childhood with increased susceptibility to infections, often Epstein-Barr virus, as well as with lymphadenopathy or autoimmune manifestations, predominantly hemolytic anemia.
Identifier: DOID:0061057
Synonyms: IMD87; immunodeficiency 87 and autoimmunity
Parent terms: is a autosomal recessive disease; is a T cell deficiency; is a autoimmune disease
Evidence codes: IAGP association of genotype and phenotype

Genes annotated directly (1):
- DEF6 (DEF6 guanine nucleotide exchange factor): IAGP from ClinVar; IAGP from OMIM; IAGP from ClinVar PMID:25741868; 1 more
